GO term: glutaminyl-tRNA synthase (glutamine-hydrolyzing) activity
Species: Danio rerio
Database: Gene Ontology annotations
Description: Catalysis of the reaction: L-glutamine + glutamyl-tRNA(Gln) + ATP = L-glutamate + glutaminyl-tRNA(Gln) + phosphate + ADP.
Identifier: GO:0050567
Parent terms: is a carbon-nitrogen ligase activity, with glutamine as amido-N-donor; is a catalytic activity, acting on a tRNA
Aspect: molecular function
Evidence codes: IBA biological aspect of ancestor; IEA electronic annotation

Genes annotated directly (2):
- qrsl1 (glutaminyl-tRNA amidotransferase subunit QRSL1): contributes to, IBA | enables, IEA
- gatc (glutamyl-tRNA amidotransferase subunit C): enables, IEA
